Membranoproliferative Glomerulonephritis, Type II
Homo sapiens, DisGeNET, curated associations

UMLS: C0268743
Class: Disease or Syndrome

Associated genes (6):
- CFH (complement factor H): score 0.70; CTD, GENOMICS_ENGLAND, ORPHANET; 3 papers
- ALB (albumin): score 0.30; CTD; 1 papers
- C1QA (complement C1q A chain): score 0.30; CTD; 1 papers
- CFHR1 (complement factor H related 1): score 0.30; ORPHANET; 1 papers
- PON1 (paraoxonase 1): score 0.30; CTD; 1 papers
- TSLP (thymic stromal lymphopoietin): score 0.30; CTD; 1 papers
